Organism: Rattus norvegicus
Source: Gene Ontology annotations
Aspect: biological process
Evidence codes: ISO sequence orthology

Genes annotated directly (1):
- Adam8 (ADAM metallopeptidase domain 8): involved in, ISO

GO term: positive regulation of fibronectin-dependent thymocyte migration
Any process that activates or increases the frequency, rate or extent of fibronectin-dependent thymocyte migration.
Identifier: GO:2000415
Synonyms: positive regulation of fibronectin-dependent thymic lymphocyte migration
Parent terms: is a positive regulation of thymocyte migration; is a regulation of fibronectin-dependent thymocyte migration
Regulates: positively regulates fibronectin-dependent thymocyte migration
